Compound: AMINODIMETHOXYQUINAZOLINYLPIPERAZINE
Species: Homo sapiens
Database: DGIdb

Targets (6):
- RAPGEF4 (Rap guanine nucleotide exchange factor 4): DTC
- UBE2N (ubiquitin conjugating enzyme E2 N): DTC
- RAD54L (RAD54 like): DTC
- FEN1 (flap structure-specific endonuclease 1): DTC
- APAF1 (apoptotic peptidase activating factor 1): DTC
- RACGAP1 (Rac GTPase activating protein 1): DTC
